# membrane coat

Organism: Candida parapsilosis CDC317
Source: Gene Ontology annotations
Aspect: cellular component
Evidence codes: IEA electronic annotation

Any of several different proteinaceous coats that can associate with membranes. Membrane coats include those formed by clathrin plus an adaptor complex, the COPI and COPII complexes, and possibly others. They are found associated with membranes on many vesicles as well as other membrane features such as pits and perhaps tubules.

Genes annotated directly: part of, IEA (11):
- APL2 (Apl2p)
- APL4 (Apl4p)
- APL5 (Apl5p)
- APS3 (Aps3p)
- CPAR2_208730 (uncharacterized protein)
- CPAR2_403530 (uncharacterized protein)
- CPAR2_503180 (coatomer subunit alpha)
- CPAR2_700320 (uncharacterized protein)
- SEC21 (coatomer subunit gamma)
- SEC26 (coatomer subunit beta)
- SEC27 (coatomer subunit beta')

Further genes annotated to more specific terms (7):
- CPAR2_400430 (clathrin light chain)
- CPAR2_400550 (clathrin light chain)
- APM1 (Apm1p)
- CPAR2_603580 (uncharacterized protein)
- CPAR2_805310 (uncharacterized protein)
- CHC1 (clathrin heavy chain)
- APM4 (Apm4p)

Identifier: GO:0030117
Parent terms: is a membrane protein complex; part of cytoplasm; part of coated membrane
Child terms with annotated genes: clathrin coat (6); AP-type membrane coat adaptor complex (3); vesicle coat (4)
